Organism: Mus musculus
Source: Gene Ontology annotations
Aspect: biological process
Evidence codes: IMP mutant phenotype; ISO sequence orthology

Genes annotated directly (2):
- Dgat1 (diacylglycerol O-acyltransferase 1): involved in, ISO
- Isx (intestine specific homeobox): acts upstream of or within, IMP (regulates vitamin A metabolic process) PMID:18093975

GO term: regulation of vitamin A metabolic process
Any process that modulates the frequency, rate or extent of vitamin A metabolic process.
Identifier: GO:1901738
Synonyms: regulation of vitamin A metabolism
Parent terms: is a regulation of isoprenoid metabolic process
Regulates: regulates vitamin A metabolic process
